Organism: Xenopus tropicalis
Source: Gene Ontology annotations
Aspect: biological process
Evidence codes: IEA electronic annotation; IMP mutant phenotype; ISS sequence or structural similarity

Genes annotated directly (6):
- cirbp (cold inducible RNA binding protein): acts upstream of or within, ISS; IEA
- tbpl2 (TATA-box binding protein like 2): acts upstream of or within, ISS
- pou5f3.2 (POU class 5 homeobox 3, gene 2): acts upstream of or within, ISS
- elavl1 (ELAV like RNA binding protein 1): acts upstream of or within, ISS
- clk1 (CDC like kinase 1): acts upstream of or within, IMP PMID:33230114
- pnhd (pinhead): acts upstream of or within, IMP PMID:14745953

Genes annotated directly: acts upstream of or within, IEA (11):
LOC100490072, fzd1, fzd2, smad2, nodal1, nodal5.3, nodal5.5, nodal5, nodal5.4, fzd7, nodal2

Further genes annotated to more specific terms (92):
- acbd6 (acyl-CoA binding domain containing 6)
- arid4a (AT-rich interaction domain 4A)
- atosa (atos homolog A)
- calhm2 (calcium homeostasis modulator 2)
- cbx1 (chromobox 1)
- ccdc174 (coiled-coil domain containing 174)
- cdh3 (cadherin 3)
- cdk2ap2 (cyclin-dependent kinase 2 associated protein 2)
- cers2 (ceramide synthase 2)
- col12a1 (collagen, type XII, alpha 1)
- ctr9 (CTR9 homolog, Paf1/RNA polymerase II complex component)
- cxcl12 (C-X-C motif chemokine ligand 12)
- cxcr4 (C-X-C motif chemokine receptor 4)
- dnal1 (dynein, axonemal, light chain 1)
- dnal4 (dynein axonemal light chain 4)
- dusp1 (dual specificity phosphatase 1)
- dusp4 (dual specificity phosphatase 4)
- dusp5 (dual specificity phosphatase 5)
- dvl2 (dishevelled segment polarity protein 2)
- dync1li1 (dynein cytoplasmic 1 light intermediate chain 1)
- dynlt1 (dynein light chain Tctex-type 1)
- eomes (eomesodermin)
- ext1 (exostosin glycosyltransferase 1)
- foxa1 (forkhead box A1)
- foxa2 (forkhead box A2)
- foxa4 (forkhead box A4)
- foxh1 (forkhead box H1)
- fsaf1 (40S small subunit processome assembly factor 1)
- fzd6 (frizzled class receptor 6)
- fzd8 (frizzled class receptor 8)
- gdf3 (growth differentiation factor 3)
- hcfc1r1 (host cell factor C1 regulator 1)
- ing2 (inhibitor of growth family member 2)
- ing5 (inhibitor of growth family member 5)
- inhbb (inhibin subunit beta B)
- insm1 (insulinoma associated 1)
- itgb1 (integrin subunit beta 1)
- kdm2a (lysine (K)-specific demethylase 2A)
- klf11 (KLF transcription factor 11)
- lhx1 (LIM homeobox 1)
- LOC101730723 (forkhead activin signal transducer 3-like)
- mesp2 (mesoderm posterior bHLH transcription factor 2)
- mespa (mesoderm posterior homolog A)
- mespb (mesoderm posterior homolog B)
- msgn1 (mesogenin 1)
- nlk.2 (nemo-like kinase, gene 2)
- nradd (neurotrophin receptor associated death domain)
- pard3b (par-3 family cell polarity regulator beta)
- pard6b (par-6 family cell polarity regulator beta)
- pdss2 (decaprenyl diphosphate synthase subunit 2)
- pou5f3 (POU class 5 homeobox 3, gene 1)
- pou5f3.3 (POU class 5 homeobox 3, gene 3)
- prickle1 (prickle planar cell polarity protein 1)
- prkci (protein kinase C iota)
- rad51 (RAD51 recombinase)
- rb1 (retinoblastoma 1)
- rnf112 (ring finger protein 112)
- serpina3 (serpin peptidase inhibitor, clade A (alpha-1 antiproteinase, antitrypsin), member 3)
- sia1 (siamois homeodomain 1)
- smad1 (SMAD family member 1)
- smad3 (SMAD family member 3)
- smad4 (SMAD family member 4)
- smad7 (SMAD family member 7)
- sox17a (SRY-box 17 alpha)
- sox3 (SRY-box 3)
- sox7 (SRY-box 7)
- spice1 (spindle and centriole associated protein 1)
- sugt1 (SGT1 homolog, MIS12 kinetochore complex assembly cochaperone)
- suv39h2 (suppressor of variegation 3-9 homolog 2)
- tbx2 (T-box 2)
- tbx3 (T-box 3)
- tbx6 (T-box 6)
- tbxt (T-box transcription factor T)
- tbxt.2 (T-box transcription factor T gene 2)
- tcf3 (transcription factor 3)
- timm29 (translocase of inner mitochondrial membrane 29)
- tmem70 (transmembrane protein 70)
- tp53 (tumor protein p53)
- trmt61a (tRNA methyltransferase 61A)
- ubn2 (ubinuclein 2)
- ubtd2 (ubiquitin domain containing 2)
- vangl2 (VANGL planar cell polarity protein 2)
- ventx1.2 (VENT homeobox 1, gene 2)
- vhl (von Hippel-Lindau tumor suppressor)
- wdr74 (WD repeat domain 74)
- wnt5b (Wnt family member 5B)
- ywhab (tyrosine 3-monooxygenase/tryptophan 5-monooxygenase activation protein beta)
- ywhae (tyrosine 3-monooxygenase/tryptophan 5-monooxygenase activation protein epsilon)
- ywhah (tyrosine 3-monooxygenase/tryptophan 5-monooxygenase activation protein eta)
- ywhaq (tyrosine 3-monooxygenase/tryptophan 5-monooxygenase activation protein theta)
- znf207 (zinc finger protein 207)
- zup1 (zinc finger containing ubiquitin peptidase 1)

GO term: gastrulation
A complex and coordinated series of cellular movements that occurs at the end of cleavage during embryonic development of most animals. The details of gastrulation vary from species to species, but usually result in the formation of the three primary germ layers, ectoderm, mesoderm and endoderm.
Identifier: GO:0007369
Parent terms: is a embryonic morphogenesis
Child terms with annotated genes: gastrulation with mouth forming second (69); formation of primary germ layer (29); cell migration involved in gastrulation (2); convergent extension involved in gastrulation (4)
